microRNA set: skeletal muscle contraction
Species: Homo sapiens
Database: miEAA, miRPathDB GO Biological process mature

microRNAs (1):
- hsa-miR-5000-5p
